Lung
Homo sapiens, Harmonizome dataset Roadmap Epigenomics Cell and Tissue Gene Expression Profiles

One of the usually paired compound saccular thoracic organs that constitute the basic respiratory organ of air-breathing vertebrates. (BRENDA Tissue and Enzyme Source Ontology, BTO_0000763)

Set type: cell type or tissue
Association: gene-cell type or tissue associations by differential expression of gene across cell types and tissues
Measurement: gene expression by RNA-seq

High expression (646):
NAPSA NPC2 AGER IFT57 RIBC1 SYT15 RHOBTB2 PRX SPSB2 SPEF1 ABCA3 LPCAT1 PSENEN LAMP3 KRTCAP2 SUSD2 DNAH12 MBIP ESYT3 ROPN1L EMP2 ODAD1 SLC25A16 LRRC46 DNTTIP1
HSBP1L1 DUOX1 PET100 ZMYND10 CCDC78 TMEM208 LRRK2 WFDC3 RSPH4A ANKRD29 PEBP4 CTSH SLC27A3 PMF1 GPX4 NAA38 CIMAP3 PNKD CHMP2A CCDC17 FCHO2 SNX25 SPMIP6 CAPN8 DUOXA1
SEM1 MCCC1 PDE4C SLC35A1 ACTMAP PXMP4 TMEM165 PFDN2 LRRC23 CNTROB MCUR1 PFDN6 PSMG2 ATP13A4 MSLN DRAM1 MUC1 STX10 OSCAR SLC11A1 PAM16 TRMT112 CFAP43 DRC1 CACNA2D2
NUCB1 DNAI4 CPM RTKN2 ZMYND15 CIMIP2B MORN2 PIERCE1 PGS1 DHRS7B UNC13B VWA3A PRKCZ CYB5A BRI3 TMEM41B FAM177A1 C1orf53 SPTSSA BLVRA CFAP96 TRIM65 SLC39A8 GGTLC2 CC2D1B
BUD31 SPMIP8 MYL12B CFAP53 FAM50A CFAP157 ECHDC1 DAPK2 CHLSN SLC68A1 MIA OSCP1 ATAD3C PARD6B CAPS NRGN CFAP45 C19orf53 B3GNT8 WWC3 DPM3 ITGAX NUPR1 SPRYD7 TNFSF12-TNFSF13
RMDN2 RASSF7 S100A6 RSPH1 CSTB TMEM126B GRAMD2A HYAL2 TAOK2 ICAM5 SNX30 PRDX5 EGLN2 RAB40C TPPP3 BNIPL WFDC2 LIMD1 SDC4 TRAPPC2L DOCK6 UBTD1 CCDC12 HSD17B6 AMY1C
SLC16A5 C2 NCAPH2 TMEM87A SECISBP2L PIH1D2 CFAP161 AMY1A TNFSF13 TMEM223 TRIR MVK TMEM60 RANGRF SERF2 NECAB3 MFSD2A UPK3B CNIH4 RBX1 CACFD1 PQBP1 UNC93B1 CLIC3 NUDT9
ANKDD1B NPL PTPMT1 DRC12 ARV1 FSCN3 NPIPB15 NOD1 CETN2 SPCS2 TNFSF12 SLC26A11 EXOC3-AS1 CFAP298 ANKRD65 TTC39A MIEN1 SELENBP1 NDUFA2 TMEM163 HSD17B4 KCNE1 GSAP ALKBH2 INO80E
MED18 FBXL8 VEPH1 FABP5 ARAP1 GSTA4 SLC50A1 NUDT14 VMO1 SSR4 HSPA6 EXOSC7 MEGF6 ITPKC TSTD1 YJU2 MAGOH LRRC56 CTSD SART1 S100A4 DHDH TMEM243 BLVRB SCAND1
PPIL6 CRCP PHYHD1 FHAD1 TIMP1 FHDC1 LINC03040 MPHOSPH10 DNAAF8 TSPAN13 ZBTB42 PRAM1 GANC CFAP184 AGPAT2 CISH FPGS SAYSD1 CERS2 LIPH TLR2 C7orf25 MEA1 ACP5 POLR2J
DNAJC17 TSPAN4 FAM167B NHERF2 TMBIM4 BRMS1 HPCAL1 BANF1 MSANTD2 NR1H2 MTHFS MMAB DENND3 CD55 PEX39 TNXB TMC5 HK3 CACNB1 PICK1 SAXO2 LENG1 AGA NDUFA7 PNPLA6
ABHD11 SERPINF2 ASPSCR1 SOCS3 CES1 SUMF2 BCL7C DYRK4 COX6A1P2 INPP5B OXLD1 ENKUR EIF4EBP3 VAMP8 ALDH2 TAF6L SHARPIN ICAM1 ZNF205 ZNF593 NME3 NBEAL1 DNAI7 RAB11FIP1 SERTAD3
NCF2 MED4 SSNA1 YIPF2 AQP1 SULT2B1 CD68 TEKT2 SHROOM4 TMEM219 FGR HLA-DMA CEP70 STOM STX4 ZNHIT1 HINT2 ZBTB22 EMC4 MINDY3 PGAP3 DYNLRB1 ABHD14A CA3 TRMT61A
TP53I13 LGI3 UBXN11 ZRSR2 PLEKHH2 ATP6V0B APOBR ATP6V1F EGFL7 IL18R1 RASGRF1 LTA4H PIGQ SACK1E GCHFR MPPE1 KANK3 FKBP2 ZNF524 MAN2B1 ZNF682 TSNAXIP1 TSLIG1 SPAG8 RNF135
SNRPG SLC15A2 CEBPA ERG28 C1orf162 TSNARE1 PRODH C6orf62 CALCRL NKD2 SULT1A1 THOC6 GSTP1 CRIP1 C6orf47 ENOSF1 CLEC3B SCNM1 LAMA5 PLLP CAPG NT5C FMO5 GATC ARHGEF26
MAGIX MRTO4 CD63 TMEM35B GFER ASF1A MCOLN1 FCER1G CDKL2 MPST WSB1 GJC2 ALPL HMGN3 ZNHIT2 SMIM29 GATD1 DNAL4 TEX264 CNOT12 DPP7 KCNJ15 MID1IP1 CPAMD8 CMAHP
DUSP23 NFKBIB RENBP RNF7 MAGI3 PPIB TACC2 PEX11G DNM2 BTNL9 SYNE4 PPP1R14A B3GAT3 OTOA IFI30 STX11 GPR4 TNFRSF4 TUT1 NUTM2A TMEM150A PSMA3 SNRNP35 SEMA4A GNPTG
CENATAC SPI1 GGT1 RBM42 TSPAN3 DLEC1 ZNF23 SLC15A3 ZDHHC12 CIMAP1B SLX1A C1orf52 CCDC9 EMC7 MNS1 NPR1 EXOC3L1 MIIP RRP9 TAGLN2 PAXX SLC49A3 ARF5 SLCO2A1 PLEKHO2
SURF2 H2AJ FAM174B ARL16 AKT1 ELOB NCF1 IRF5 RPH3AL BAD CFAP410 RSRP1 LNX2 SGF29 EFNA1 MICOS13 MITD1 TRIM26 PDXK GALE PHF5A SULT1A2 TFPI CLIC2 ZSCAN16
IFT20 PPP1R15A DOK3 BTBD9 GLIPR2 BTG3 SCRN2 DRC5 MAP3K6 TRAPPC5 GPRC5A AK1 OGFR CEBPD RUFY1 ENSA PEX14 PIM3 ATP5MC2 CZIB NOTCH4 TMUB1 TMEM18 CYB561 MDM2
CFB TMEM63B IFITM3 BLOC1S1 SH2D3C IL15RA IRF7 CDHR3 ATF4 SBNO2 LLGL2 KAT5 COX6C WDSUB1 PTPRU FMC1 PRKCD NOXO1 RAB13 IER5L RGL3 KLHDC4 C1orf116 ZSWIM7 UVSSA
HDAC8 SIL1 MVP JMJD7 THOC7 TFPT AOC3 RINL PCYT2 CFAP119 AGAP3 MYO1F DRC10 ACSS2 EXD3 MED11 GGCT ARRDC1-AS1 EID2 RILPL2 LMTK1 HSD17B13 PPP1R35 RPGR TNFAIP2
EDF1 SAT1 SDHAF4 LAMC3 TELO2 ZNF444 ATP5PD ANKS3 NIBAN2 AQP3 PSMG3 SCARF1 ODF2L EGR2 GPX3 POR TMEM91 CDH26 RGCC MAPK15 LZTS2 PALM3 ERP44 ARL6IP4 HS1BP3
CASKIN2 BTBD6 NPNT DDRGK1 MAP2K7 RALY PSORS1C1 ARSD PSMB3 DCXR TTC7A MROH1 ARRDC1 THAP7 OGFOD3 RILP CDK3 RMDN3 CD47 ZNF428 ARPC5 SAP18 RARA PRR29 NDUFV2
MEAF6 OTULINL PCBD1 BANK1 TLCD1 ARFGAP1 ENKD1 GADD45GIP1 LMO7 CCDC144A BDH2 LTC4S CDK2AP2 ESAM SHANK3 PLAAT3 ST3GAL5 PSMB10 C4A CCDC102B AVIL CXCL16 MGMT TNNC1 IFITM10
MGST1 SLC48A1 FCGR2A SNX24 XPNPEP3 NFKBIL1 NOXA1 LY96 CFAP46 COX6A1 CXCL2 SEC61B PFDN1 MAN2C1 MAD1L1 CLBA1 FANK1 DDX39A MPV17 C4B PDLIM2

Low expression (1023):
TMEM65 ZNF252P SAMM50 ATP6V1G2 NAA30 EXOC4 TERF2 PUS7L HSPA8 NMT2 ZNF329 ZNF570 SOS1 SNAP47 PIGS ASCC1 ACER2 R3HDM1 HADHA HARBI1 RNF34 ZNF227 C2orf42 ERFE WDR59
GPATCH2L DDX6 ETV3L TEX35 REPS1 PJA1 DOCK7 ERCC6L2 NFS1 ZSCAN2 SWT1 GLUD2 AANAT GDF11 TSGA13 PITPNB RALGPS2 RIC8B SMARCAL1 IMMT PFKFB1 LANCL1 RNMT DCTN5 ZFP64
ASPNAT RTCB ZBTB41 SFXN1 BTRC KLHL28 APC WASHC5 TCP11L1 FBXW11 TCF12 SLC35D1 SYNGR3 SCN8A MYCBP2 FAM53C ZNF225 R3HCC1L PHLPP2 AFG2A ZNF174 C1orf220 SPDYA ZNF623 TBCCD1
USP28 ZKSCAN1 ZNF233 TBCK KIF3C ATF7IP CACNA1B SBF2 KIF2A DYRK2 RBMXL1 LINC01560 TET1 BICRAL LCOR THAP1 TRAF6 INTS6 ARID1B ZNF699 MARCHF8 FBXO48 ABHD17B CABLES2 PDXP
MIGA1 ZNF134 ZNF772 AASDH ZNF184 WDR44 UBFD1 FBXL4 PRRT1 TUBB4A CDKL3 CLNS1A PTCD2 TMLHE ZNF425 KIAA0586 PGAM4 SCML2 USP9X UQCRFS1 ATE1 XRRA1 ZNF81 TOR1AIP1 TDP1
ZNF585A TNPO3 COPS4 ACTR8 MMGT1 DCP1B TRIM32 TRIP12 ZFP69B FBXO42 ZNF41 ARHGAP19 UBE2G1 MIEF1 SRP68 PARP1 MPP2 MTX3 EEF1G ZNF749 COCH TUBGCP4 ZNF420 MED12L DCAF17
MPHOSPH9 ZNF286A ZC4H2 PRPF4 SLC67A2 KLHDC10 PROB1 HCN2 ANKRD17 XPNPEP1 CHTF8 MSI2 KLHL13 TRPV3 PIK3C3 BTBD1 ZNF45 RNF4 RPRD1B HIVEP1 ZNF786 MGA SLC35G1 USF3 CSTF1
TBC1D5 ELP1 ZNF658 FAM120A2P CLOCK CIB2 TRIM9 VIPAS39 ZBED6 ERCC4 ATP5F1B ALKBH5 SART3 HIRA TMEM182 KLF12 TUT4 ERCC6 ZNF17 TAF1L OBI1 HAPSTR1 ZNF689 RAG1 GSTCD
TIMM23B STX1B BCAS3 TNPO1 CBL ZNF549 SUGCT ZNF281 MPI ZC3H8 SHISA9 RABL3 CBLL1 TBL1X EMSY PMS2 SCLY CANT1 UBE4B KIF5A PRKAB2 AP3M1 RC3H2 ZRANB3 KLHL11
ZNF426 CDIN1 CRADD UBQLN2 CDK5R1 DYM POLR3D ZNF322P1 CRPPA HBS1L MICAL3 ZFP91 ZYG11A USP46 DDN SCAMP5 LARS2 CCDC136 GAREM2 NOA1 ENOX2 GCC1 CDK6 TERF1 RBM41
RNGTT CAND1 GPRASP3 MUL1 TMEM184C SIMC1 CEP41 ZNF732 LSM11 SAMD13 ATP11C UCHL5 TGFBRAP1 ADAT1 UPK1A GPR63 TAS2R20 MFAP3 CRHR1 LZIC G3BP2 ZNF619 LMBR1 FKTN UBE3C
SCO1 ILDR2 CEP68 AQP11 HMG20A ALG10B B3GALNT2 WDR7 CHAMP1 DPF2 RPA1 NCAPD3 RUNDC3B ALG10 PRKACB NUBPL GTF2A1 ZKSCAN8 NBAS PAXIP1 OPA1 GDF1 ARL9 BPTF DRP2
TTC5 CKAP2 ZNF236 MBTPS2 TTBK2 BRSK1 TAOK1 TP53BP1 MGAT5 METTL8 ZFR SIAH2 CDC73 USP10 CHCHD3 SLC39A6 STAMBP SLC16A1 MED17 MED1 ZDHHC20 ZNF551 CDC40 GNL3L C1orf74
NME7 ATF6 PXMP2 TMEM117 THAP11 GEMIN5 SNX13 NLGN3 DHX35 ZW10 PPAT LRCH3 RCOR2 AKNAD1 SLC36A1 KBTBD4 KLHL20 PGK1 STX17 AKAP3 HS2ST1 BRSK2 UBE3B NSD3 PEX19
H2AC11 ICE1 SEC23A NUDT10 SLC35E2A ATP1A3 TBC1D31 ZSCAN20 DCP1A NSF CENPP NEK1 LRCH1 AKAP10 NPAT PRDM15 CTCF RAB6C KAT7 ZNF518B ATP6V1E2 XPO7 ASTE1 HOOK3 RGPD4
SYNJ2 VRK3 UQCRC2 DHX8 GTF2H3 RIC1 AFG1L LCORL PIAS2 H2AC15 CERS1 PABPC3 CDC123 NEFH KCNN1 RALGAPB SLC12A5 TNKS CDC5L DR1 SNX6 ZKSCAN5 ASCC3 ZXDB DENND1A
ARFGEF1 TCP1 FNTB SGO2 PRR4 CKAP5 SMC2 ZNF318 FAAP24 LYRM7 ELOVL4 ZNF252P-AS1 NPW ARIH1 ILF2 CENPL L2HGDH EIF4ENIF1 ZBTB5 DLEU2L POLDIP3 XRN2 PXDNL ZNF148 ZNF436
DBF4B SPRY3 PAQR3 POLR2B DIP2B RPAP2 ZNF16 ZFYVE1 DPF1 MAPK6 GPN1 NUDT11 SUMO3 MAST1 TSLIG2 IPO11 HNRNPR AJM1 VWCE FEM1B STRN NCBP1 BIRC6 PDZD8 CNOT1
TBC1D1 PIK3R4 AMER1 MAPRE1 HDAC3 TSPYL1 FIP1L1 SLC25A52 PRRT4 TAB2 MBD5 FRS2 SLC9B1 FTO MEX3C RRP1B CHIC1 SEC24A ANAPC1 LRRC28 ZNF670 KIF5C PTDSS1 ASB1 C22orf39
GRIP1 ZNF284 H4C4 CSNK2A1 PRR14L HIPK1 POFUT3 CCDC90B ASTN2 CDC14B ERCC3 NUP153 C8orf33 UTP25 TICAM2 CREB1 SAP130 TMED7-TICAM2 HNRNPM SLC35B4 ZNF678 STIL RTL6 UTP14C PALS2
VPS13B SUV39H2 ZSCAN21 SCN5A DENND5B GCNT4 LRRC66 VPS33A GPR180 C9orf40 TRIM37 BANP SMG8 TMEM131L TAS2R4 EBLN2 ATRN CCNI PBRM1 HAT1 APPL2 HELB RBM14-RBM4 SIN3A ZNF484
B4GALT4 ZNF573 WNK3 KIF20B LUZP1 MED13 ITFG1 METTL4 PIGF SHANK1 KPNA6 PGAM1 ZKSCAN2 ZNF275 SLC13A5 HSPA13 SLC25A53 ZNF229 RELL1 HUWE1 TMEM131 PDK1 FIRRM HDIP1 ZBTB33
CDH2 CENPA POLR3A EFCAB11 ZBTB49 COG5 FECH MARS2 EFL1 KCNE5 RBM12 TAS2R31 TANGO6 NT5C1B-RDH14 BBS9 AGMAT MMP11 PHF8 STRIP1 INVS STRAP TMEM161B CNOT4 STAU1 CERS6
METTL9 TFDP1 OTUB2 NFYA LRIG2 DCK FAM216A PIAS1 OXNAD1 HSPA14 NF1 ABRAXAS2 BTBD8 C11orf65 VIRMA ZNF776 SLC35F1 BRCA1 NUP133 ZIK1 ADGRB2 SNRNP40 KLHL15 COG2 CACNA1A
ADCY1 KDM1A SLCO5A1 ZNF510 CS PRKDC OIP5 SYNRG TMEM185A PGBD4 ZFAT EXOC2 ERCC8 LEAP2 MINAR1 ASB7 IPO8 SRRM3 STXBP5 USP22 APC2 RAE1 TAF5L APEH PCNX1
SLC4A7 UBQLN1 NPC1L1 PDCD7 GAS2 FTSJ3 SMO RRM1 KCND1 ADPRHL1 SMARCC1 DROSHA SLX4IP TAS2R14 TFIP11 MTMR8 METTL13 WDR48 ENTPD7 SLC38A1 MED19 DRG1 ZNF490 TFG UNC79
EIF5A2 MCM8 AKIRIN1 NAA35 GLDC KDM1B TUBB2B FAM194C SRFBP1 ZNF473 MBLAC2 NCOR1 PACSIN1 PRUNE1 ZBTB6 NBPF3 CHD5 LRRC37A RBM18 RAB3B CALR3 ABCB7 TXNDC16 DNAJC27 MLLT11
UBE2R2 WDR70 ZNF512 TTC27 SEC61A2 RANBP10 SHPRH CDC26 TOX4 KBTBD7 EHD3 PHLPP1 LRRC8D RBM4B CLYBL PSMD1 ZNF112 KDM5A MAP2K5 DPYSL4 NDE1 H3C13 ITPKA FAM169A RAB40A
ZNF827 LANCL2 SRD5A1 BLTP3B EPC2 CPS1 GNA12 PRPS1 UTP20 WDR82 FBXO5 UCK2 ABCB4 AKR7A2 SLC12A2 NAF1 FAM120B PPT2 CNTF CEP85L DCAF4 ANKRD31 ACTR3B ADAM12 FBXO45
VCP SSPN FAM78B LIG3 PNMA8A RCCD1 MANEA LRRC42 PRDM4 AFF4 THBS4 MED22 LCLAT1 KBTBD6 HELZ TEX10 ATXN7L1 DLL3 RNF111 TIAM2 DET1 ZNF607 GPC2 USP24 SACS
POLE3 CDYL QSER1 ARSK GTF3C4 DDB1 SF3B3 FRYL USP42 YY1AP1 FNIP1 MSH3 WASF1 MSH6 SLMAP INTS2 CIP2A PRTFDC1 TIMM8A ZNF280B CEP76 EXOC6B ZNF326 RNF150 ZSCAN5C
POLA1 H3C10 HDX ZNF616 ZSCAN22 SLC41A3 PRKCG GAN KLRG1 ZC3HAV1L GRIK5 GRIN2C L3MBTL3 CDK13 H2BC6 LRRC58 COL2A1 CDC23 BRAP NCAPD2 CSNK1G1 PRR11 RNF19B ABTB2 GSK3B
PBLD CHM COL25A1 NCAPG2 DHX9 CNOT7 ISG20L2 DLD DYNLT2 ASXL2 REST GTPBP8 ZFYVE9 AGO1 GMPS CHRM4 LNP1 GNRHR2 PPM1K PLEKHA8 FUBP3 XYLT1 FAM168B TRUB1 MTPN
RPUSD4 ZNF398 B4GALT6 GPKOW LIN54 ZBTB25 ZNF773 KDM4D CCL27 NOMO1 SERINC5 EIF4A3 SNORC ZNF407 PAPPA2 PPM1N MAP3K4 ATP5F1A ARL6IP6 FAM234B ETNK2 FAM131B PRMT5 MTUS2 SMAD1
TAF2 CCT4 PHF6 ANKMY2 ZNF304 SLC2A14 DDI2 SPATA22 TTC36 CGREF1 TESMIN NEU3 KCTD7 ZSCAN32 USP5 RAD54B KLHL12 ZNF416 SNIP1 UBE2Z BRWD3 LRP4 PALB2 VN1R1 SNRNP48
SRPK1 TYW1 EIF3L TTI1 NEK4 ARIH2 PWP1 PPFIA4 RMP64 CDCA7 GCN1 ZFP37 SMARCD1 ATMIN TASOR2 PPP2R5E SLC25A26 CCDC138 BPHL VAMP1 SERAC1 MAD2L1 RNF121 RAB9B COX10
FOXJ3 PHF20 DNAJC3 RBL1 TOPBP1 GRSF1 ZDBF2 SRPK2 MTDH ZNF880 TIGD3 ASAH2 TMEM187 CASTOR2 MTRNR2L8 EDARADD NXPH4 PTPN9 GSPT2 CASP3 CITED1 S1PR3 C6orf120 SYNGR1 STAR
TCEANC2 ZNF367 NSL1 CCDC34 TAMM41 SSX2IP SELENOI ZNF766 RNF2 GNE INTS9 SUFU TBC1D32 ZNF207 ZNF146 ZNF8 SNW1 VTA1 ZNF221 MRE11 CCDC77 COA7 PLGLB2 PPP2R5D FER
SMG7 C3orf38 ELAC2 ZNF154 RBM4 FGF11 FAM20B SEC24B AP4E1 ZSCAN12 CCT3 PARG ASIC1 ANKRD61 MEX3A SERPINE2 PLBD2 RPAP1 ITGB1BP2 PTCH1 NDUFS2 VPS35 FANCB INPP5F EMC8
BBX ZNF546 RHCE CALM3 ZNF107 SLC16A7 PRIM1 MTA3 NSD1 MAP10 AUNIP CRY1 YME1L1 RHBDD1 MTF1 DUS4L EIF3F AURKA TRIP11 ALS2 EXTL1 ABCG4 WDPCP BLM TFR2
PSME3 SMCR8 TLL2 SETX THAP6 RNF20 C9orf85 NEDD1 FBN2 USP41P IL20RB SLC9D1 PPIP5K1 ZKSCAN3 METAP1D GFM1 ACVR2B NAA15 KLHL7 CEP19 H3C14 PGBD3 H2AC7
